GO term: lithocholic acid binding
Species: Danio rerio
Database: Gene Ontology annotations
Description: Binding to lithocholic acid.
Identifier: GO:1902121
Synonyms: LCA binding
Parent terms: is a steroid binding; is a bile acid binding
Aspect: molecular function
Evidence codes: IDA direct assay

Genes annotated directly (1):
- vdra (vitamin D receptor a): enables, IDA PMID:24818857
